Set: disheveled coat
Species: Mus musculus (genes given as human orthologs)
Database: Harmonizome dataset MPO Gene-Phenotype Associations
Description: coat that looks generally unkempt (Mammalian Phenotype Ontology, MP_0001511)
Link: http://www.informatics.jax.org/searches/Phat.cgi?id=MP:0001511
Set type: phenotype
Association: gene-phenotype associations from phenotyping studies of knockout mice
Measurement: association by various assays depending on phenotype

Genes (39):
RELN, DCR, A2M, CACNA1A, MAPT, MPZL3, TGFA, PRSS8, NFKB2, NAGLU, TGFB1, LMNA, FGF7, AARS1, KRT31, BARX2, DRD1, SOX18, DSC1, ATP8A2, LPIN1, JAM3, SNAP25, LACTB2, IFT88,
MECP2, SGSH, PKP3, CTSC, RELB, TBK1, ATP7B, CTSA, IDUA, AGA, APRT, NSDHL, CHD2, TPP2
